Organism: Homo sapiens
Source: Harmonizome dataset GO Molecular Function Annotations 2015
Set type: molecular function

Genes (30):
- ABCG1 (ATP binding cassette subfamily G member 1)
- ACTA1 (actin alpha 1, skeletal muscle)
- APAF1 (apoptotic peptidase activating factor 1)
- ATP1A1 (ATPase Na+/K+ transporting subunit alpha 1)
- ATP5F1D (ATP synthase F1 subunit delta)
- COQ8A (coenzyme Q8A)
- CYB5R3 (cytochrome b5 reductase 3)
- ERN1 (endoplasmic reticulum to nucleus signaling 1)
- GCK (glucokinase)
- GCLC (glutamate-cysteine ligase catalytic subunit)
- GLUD1 (glutamate dehydrogenase 1)
- GLUD2 (glutamate dehydrogenase 2)
- LONP1 (lon peptidase 1, mitochondrial)
- ME1 (malic enzyme 1)
- MIEF1 (mitochondrial elongation factor 1)
- MSH2 (mutS homolog 2)
- MSH6 (mutS homolog 6)
- MYH10 (myosin heavy chain 10)
- MYH9 (myosin heavy chain 9)
- MYO18A (myosin XVIIIA)
- MYO3A (myosin IIIA)
- MYO6 (myosin VI)
- MYO7A (myosin VIIA)
- MYO9B (myosin IXB)
- P2RY1 (purinergic receptor P2Y1)
- PRKAG1 (protein kinase AMP-activated non-catalytic subunit gamma 1)
- PRKAG2 (protein kinase AMP-activated non-catalytic subunit gamma 2)
- PRPS2 (phosphoribosyl pyrophosphate synthetase 2)
- TAP1 (transporter 1, ATP binding cassette subfamily B member)
- VCP (valosin containing protein)

Gene list: adp binding
Interacting selectively and non-covalently with ADP, adenosine 5'-diphosphate. (Gene Ontology, GO_0043531)
Link: http://amigo.geneontology.org/amigo/term/GO:0043531
